embryonic digestive tract development
Homo sapiens, miEAA, miRPathDB GO Biological process mature

microRNAs (2):
hsa-miR-378a-3p hsa-miR-140-5p
